PFOCR Pathways 2023
Organism: Homo sapiens
Source: Enrichr
Each entry lists genes read from a pathway figure of a published paper.

PMC4689162 F3: IRS1, RHEB, TSC2, TSC1, PDK1, ATG5, ATG12
PMC5696061 F2: FBXW7, HSF1, SIRT1, MTOR, EDC4
PMC4452148 F3: GSK3B, APC, TEF, LRP6, LRP5, NLK
PMC5905346 F1: GSK3B, APC, LRP6, LRP5, PDK1
PMC4690755 F6: PLTP, CETP, TG, ABCA1, ABCG1, LCAT, ABCG4
PMC4691085 F2: G6PD, FASN, G6PDX, HMGCR, GLS, PGD, TKT, PRODH
PMC4691146 F2: GSK3B, APC, SMAD4, RPS6KA1, AURKA, BAX, PTEN, TOB1
PMC4692127 F8: WNT2B, WNT5B, IGF1, FGF2, DKK1
PMC4693271 F4: SHARPIN, CD40, TRADD, TRAF3, TRAF2, TAB2, RELB
PMC3538421 F3: CYP27A1, CYP51A1, CYP7B1, CYP46A1, CYP3A4, CYP7A1, CYP8B1, CYP39A1
PMC4496188 F10: SRC, EGF, PAK1, RAC1, EGFR, NDRG1
PMC4694672 F7: NPS, LRP1, FAS, BAX, EGFR
PMC4694690 F1: SLC22A5, SLC22A4, SLC47A1, ABCC2, SLC47A2, SLC22A2, PGP, ABCG2
PMC4694980 F2: SERPINB1A, MB, ALPP, SERPINB1, NDUFA10, SERPINB6A, ALPI, SERPINB6
PMC4694980 F3: HNRNPK, HNRNPL, ACTN4, BASP1, ARHGAP1, LRPAP1
PMC4694980 F4: NPM1, TPO, AHNAK, CBX3, TAGLN2, SDHB, CTSD, MTDH
PMC4695008 F6: AR, ZEB1, CXCR4, CCL5, VHL
PMC4695847 F1: IL4, GSK3B, ARNT, SIRT6, STAT6, AHR, TOX, SIRT4
PMC4695871 F2: SHH, SMO, PTCH1, GLI2, GLI1
PMC4696776 F2a: STAT1, IL27, CXCR4, STAT3, PI3, PLCG2, ABCG2
PMC4696838 F2: TGFB1, BLM, UCP2, PI3, MTOR
PMC4697282 F1: PORCN, APC, LRP6, LRP5, WLS
PMC4698274 F1: TLR2, IL1B, MYD88, NLRP3, TLR9, CASP1, IL18, TLR3
PMC4698487 F2: CCS, COX17, ATP7B, SOD1, ATOX1
PMC4698510 F1: TGFB1, TG, IL6, PPARA, ADIPOR1, CYP2E1, SIRT1, TLR4
PMC4699200 F9: SMAD3, ATF3, SMAD2, SMAD4, LPL, TGFBR1
PMC4699388 F7: EPO, ALAS2, E2F2, IGF1, ING1, EPOR, AHSP, GATA1
PMC4699681 F1: MMP13, ADAMTS5, SRC, MMP1, MMP3, LIF, MMP1A, MMP10
PMC4700229 F1: APC, CTLA4, GRB2, MTOR, EGFR
PMC6539103 F2: RASA1, SRC, GNAQ, PTEN, BRAF, KRAS, GIP, MTOR
PMC4700483 F5: PTBP1, MAX, SRSF1, MYC, ELK1, MDM2
PMC6463300 AF1: HGF, GAB1, RAC1, CRK, GRB2
PMC5567665 F1: IDH1, MDH2, IDH2, ACO2, MDH1, ACO1
PMC3429940 F1: RHEB, CDK2, TSC2, TSC1, RICTOR, PDK1, HIF1A
PMC4702617 F2: PLK1, TK1, HK1, PDC, GLG1
PMC4702820 F4: TMEM135, LGALS12, PCCA, PECR, IDS, SCP2, THRSP, SGPP2
PMC4702838 F3: SDHD, SDHB, CIT, SDHC, SDHA
PMC4703318 F1: FBXW7, USP10, FAF1, XIAP, HIF1A
PMC5884799 F8: EGR1, NCOA7, PTPRO, CTSL, IFNG, ESR1, LDLR
PMC4704494 F3: CTNNB1, AKT1, AKT2, PTEN, KRAS
